GO term: axonemal central apparatus assembly
Species: Rattus norvegicus
Database: Gene Ontology annotations
Description: The aggregation, arrangement and bonding together of a set of components to form an axonemal central apparatus.
Identifier: GO:1904158
Synonyms: axonemal central apparatus formation
Parent terms: is a cellular component assembly; part of axoneme assembly
Aspect: biological process
Evidence codes: IBA biological aspect of ancestor; IEA electronic annotation; ISO sequence orthology

Genes annotated directly (6):
- Dnajb13 (DnaJ heat shock protein family (Hsp40) member B13): involved in, ISO
- Spag17 (sperm associated antigen 17): acts upstream of or within, ISO
- Rsph9 (radial spoke head component 9): involved in, IEA; ISO
- Spef1 (sperm flagellar and cilia associated 1): involved in, ISO
- Hydin (Hydin, axonemal central pair apparatus protein): acts upstream of or within, ISO | involved in, IBA
- Cfap91 (cilia and flagella associated protein 91): involved in, IEA; ISO
